Factor: KMT2C (lysine methyltransferase 2C) (part 4 of 4)
Species: Homo sapiens
Database: GTRD 20.06
Method: at least one ChIP-seq meta-cluster of the factor in the promoter, -1000 to +100 bp from the transcription start site

Bound genes, continued:
REEP1, REEP3, REEP5, REEP6, REL, REL-DT, RELA, RELB, RELCH, RELL1, RELT, REPIN1, REPS1, RER1, RERE, RERGL, REST, RETREG2, RETSAT, REV1, REV3L, REX1BD, REXO1, REXO2, REXO4,
RFC2, RFC3, RFC4, RFC5, RFESD, RFTN1, RFWD3, RFX1, RFX2, RFX3, RFX4, RFX5, RFXANK, RGCC, RGL1, RGL2, RGMA, RGMB, RGMB-AS1, RGP1, RGS14, RGS20, RGS22, RGS3, RGS5,
RGS9, RHBDD2, RHBDD3, RHBDF1, RHBDL2, RHCE, RHEB, RHEBL1, RHOA, RHOB, RHOBTB1, RHOBTB2, RHOBTB2-AS1, RHOBTB3, RHOC, RHOF, RHOG, RHOQ, RHOT1, RHOT2, RHPN1, RHPN1-AS1, RHPN2, RIBC1, RIBC2,
RIC1, RIC8A, RIC8B, RICTOR, RIDA, RIF1, RIGI, RIIAD1, RILP, RILPL2, RIMKLB, RIMOC1, RIMS1, RIN1, RING1, RINT1, RIOK1, RIOK3, RIOX1, RIPK1, RIPK2, RIPOR1, RIPOR2, RITA1, RLF,
RLIM, RMDN1, RMDN3, RMI1, RMI2, RMND1, RMND5A, RMND5B, RMP24, RMP64, RMRP, RN7SKP134, RN7SKP175, RN7SKP194, RN7SL108P, RN7SL132P, RN7SL2, RN7SL211P, RN7SL3, RN7SL346P, RN7SL408P, RN7SL496P, RN7SL521P, RN7SL525P, RN7SL570P,
RN7SL653P, RN7SL684P, RN7SL688P, RNA5SP124, RNA5SP155, RNA5SP204, RNA5SP406, RNA5SP410, RNA5SP60, RNA5SP89, RNASE4, RNASEH2A, RNASEK, RNASEK-C17orf49, RND2, RND3, RNF10, RNF103, RNF103-CHMP3, RNF114, RNF115, RNF121, RNF122, RNF126, RNF128,
RNF13, RNF130, RNF135, RNF138, RNF139, RNF139-DT, RNF141, RNF146, RNF150, RNF157-AS1, RNF166, RNF167, RNF168, RNF185, RNF187, RNF19A, RNF207, RNF212, RNF213-AS1, RNF214, RNF215, RNF216, RNF216P1, RNF217, RNF220,
RNF222, RNF224, RNF225, RNF227, RNF25, RNF31, RNF32, RNF32-DT, RNF34, RNF38, RNF40, RNF41, RNF43, RNF44, RNF5, RNF7, RNFT1, RNFT1-DT, RNFT2, RNH1, RNMT, RNPC3, RNPC3-DT, RNPS1, RNU1-123P,
RNU11, RNU12, RNU2-17P, RNU2-63P, RNU4-2, RNU4-41P, RNU5B-1, RNU5E-1, RNU5E-4P, RNU5E-6P, RNU6-1, RNU6-1013P, RNU6-1105P, RNU6-1191P, RNU6-1299P, RNU6-189P, RNU6-2, RNU6-228P, RNU6-229P, RNU6-269P, RNU6-270P, RNU6-316P, RNU6-411P, RNU6-560P, RNU6-563P,
RNU6-564P, RNU6-8, RNU6-821P, RNU6-841P, RNU6-884P, RNU6-89P, RNU6-919P, RNU6-92P, RNU6-951P, RNU6-954P, RNU6-993P, RNU6ATAC, RNU7-1, RNU7-195P, RNU7-26P, RNU7-27P, RNVU1-14, RNVU1-15, RNVU1-19, RNVU1-2, RNVU1-21, RNVU1-27, RNVU1-28, RNVU1-2A, RNVU1-4,
RNVU1-6, RNY1P1, RNY1P16, RO60, ROBO1, ROBO2, ROBO4, ROCK1, ROCK1P1, ROCK2, ROM1, ROMO1, RORA-AS1, RORC, RP1, RP2, RP9, RPA1, RPA3, RPE, RPF2, RPGRIP1L, RPH3AL, RPIA, RPL10,
RPL10A, RPL10P15, RPL11, RPL12, RPL13A, RPL13AP20, RPL13P5, RPL15, RPL15P4, RPL17, RPL17-C18orf32, RPL18, RPL18A, RPL19, RPL21, RPL21P117, RPL21P18, RPL21P42, RPL22, RPL22L1, RPL23, RPL23AP7, RPL23AP79, RPL23AP82, RPL24,
RPL26, RPL27, RPL27A, RPL27P11, RPL29, RPL3, RPL30, RPL30P3, RPL32, RPL32P27, RPL32P3, RPL32P30, RPL35, RPL35A, RPL35P1, RPL36, RPL36A, RPL36A-HNRNPH2, RPL36AL, RPL36AP21, RPL37A, RPL37A-DT, RPL38, RPL39, RPL4,
RPL41, RPL5, RPL5P28, RPL5P7, RPL6, RPL7, RPL7A, RPL7AP60, RPL7AP83, RPL7P30, RPL7P6, RPL8, RPL9, RPL9P14, RPLP0P3, RPLP2, RPN1, RPN2, RPP14, RPP38, RPP40, RPRD1A, RPRD1B, RPRD2, RPS11,
RPS12, RPS13, RPS14, RPS15, RPS15A, RPS17, RPS17P7, RPS18, RPS18P3, RPS19, RPS19BP1, RPS2, RPS20, RPS21, RPS21-DT, RPS23, RPS25, RPS26, RPS27, RPS27A, RPS27L, RPS27P30, RPS28, RPS29, RPS2P37,
RPS3, RPS3A, RPS4XP11, RPS4XP16, RPS5P5, RPS6, RPS6KA2, RPS6KA2-IT1, RPS6KA5, RPS6KB2, RPS6KC1, RPS7, RPS8, RPS9, RPSAP31, RPTOR, RPUSD1, RPUSD3, RPUSD4, RRAGA, RRAGB, RRAGC, RRAGC-DT, RRAS, RRAS2,
RRBP1, RREB1, RRM1, RRM2B, RRN3, RRN3P1, RRP1, RRP12, RRP15, RRP8, RRS1, RRS1-DT, RSAD1, RSBN1, RSBN1L, RSF1, RSL24D1, RSPH1, RSPH1-DT, RSPH14, RSPH3, RSPH4A, RSRC2, RSRP1, RSU1,
RTBDN, RTEL1, RTEL1-TNFRSF6B, RTF2, RTKN, RTKN2, RTL5, RTL6, RTL8A, RTN2, RTN4, RTN4RL2, RTRAF, RTTN, RUBCN, RUFY1, RUFY2, RUFY3, RUMY1, RUNDC1, RUNX1T1, RUSC1, RUSC1-AS1, RUSC2, RUSF1,
RUSF1-DT, RUVBL1, RUVBL2, RWDD1, RWDD3, RWDD3-DT, RXFP1, RXRA, RXRB, RXYLT1, RYR3, S100A10, S100A11, S100A14, S100A16, S100A2, S100A3, S100A4, S100A5, S100P, S100PBP, S1PR2, S1PR5, SACK1A, SACK1F,
SACK1H, SACM1L, SAE1, SALL4, SAMD11, SAMD13, SAMD4A, SAMD4B, SAMD5, SAMD8, SAMM50, SANBR, SAP30BP-AS1, SAPCD2, SAR1A, SAR1B, SARAF, SARDH, SARM1, SARNP, SARS2, SART3, SASH1, SASS6, SATB2,
SAV1, SAXO1, SAXO2, SAXO4, SAXO6, SBDS, SBDSP1, SBF2, SBF2-AS1, SBK1, SBNO1, SBNO1-AS1, SBNO2, SCAANT1, SCAF1, SCAF11, SCAF4, SCAF8, SCAI, SCAMP1, SCAMP1-AS1, SCAMP3, SCAMP4, SCAMP5, SCAND1,
SCAND3, SCAP, SCAPER, SCARA5, SCARB2, SCARNA13, SCARNA16, SCARNA17, SCARNA2, SCAT2, SCD, SCGB1D2, SCIN, SCIRT, SCLT1, SCN8A, SCNN1A, SCNN1G, SCOC, SCP2, SCRIB, SCRT1, SCYL1, SCYL2, SCYL3,
SDAD1, SDAD1P1, SDC2, SDC3, SDCBP, SDCBP2-AS1, SDE2, SDHAF2, SDHAF3, SDHAP3, SDHC, SDHD, SDR39U1, SEC11A, SEC11C, SEC13, SEC14L1, SEC16A, SEC1P, SEC22A, SEC22B, SEC22C, SEC23A, SEC23A-AS1, SEC23B,
SEC23IP, SEC24A, SEC24C, SEC31A, SEC61A1, SEC61A2, SEC61B, SEC62, SEC63, SECISBP2, SECISBP2L, SEH1L, SEL1L, SELENOF, SELENOH, SELENOK, SELENOM, SELENOP, SELENOW, SEMA3A, SEMA3B, SEMA3C, SEMA3D, SEMA3F, SEMA3G,
SEMA4A, SEMA4B, SEMA4C, SEMA6A, SEMA6B, SENP1, SENP6, SENP7, SENP8, SEPHS1, SEPSECS, SEPTIN1, SEPTIN10, SEPTIN11, SEPTIN2, SEPTIN6, SEPTIN7, SEPTIN7-DT, SEPTIN7P13, SEPTIN8, SEPTIN9, SERBP1, SERF2, SERGEF, SERHL,
SERINC5, SERP1, SERPINB6, SERPINB7, SERPINB8, SERPINE1, SERPINF1, SERPINI1, SERTAD1, SERTAD2, SERTAD3, SERTAD3-AS1, SERTAD4, SESN1, SET, SETBP1, SETD1B, SETD2, SETD3, SETD4, SETD5, SETD9, SETDB1, SETMAR, SETX,
SEZ6L2, SF1, SF3A1, SF3A2, SF3A3, SF3B2, SF3B3, SF3B4, SF3B5, SF3B6, SFI1, SFN, SFR1, SFSWAP, SFT2D3, SFTA1P, SFTA2, SFXN2, SFXN3, SFXN4, SFXN5, SGCB, SGF29, SGK1, SGK2,
SGK3, SGMS1, SGMS2, SGO2, SGPL1, SGPP1, SGSM2, SGTA, SGTB, SH2B1, SH2D6, SH3BGR, SH3BGRL3, SH3BP4, SH3BP5L, SH3D19, SH3GL1, SH3GLB1, SH3KBP1, SH3PXD2A-AS1, SH3PXD2B, SH3RF2, SH3TC1, SH3TC2, SH3TC2-DT,
SH3YL1, SHANK2, SHARPIN, SHB, SHC1, SHCBP1L, SHISA4, SHISA5, SHKBP1, SHLD1, SHLD2, SHOC2, SHPK, SHPRH, SHQ1, SHROOM1, SHROOM3, SHTN1, SIAE, SIAH1, SIAH2, SIDT2, SIGIRR, SIGMAR1, SIK2,
SIK3, SIL1, SINHCAF, SIPA1L1, SIPA1L3, SIRAL1, SIRT1, SIRT2, SIRT3, SIRT4, SIRT5, SIVA1, SIX2, SIX4, SIX5, SKA1, SKA2, SKA3, SKI, SKIC2, SKIC3, SKIC8, SKIDA1, SKIL, SKOR1-AS1,
SKP1, SKP2, SLAIN2, SLBP, SLC10A3, SLC11A2, SLC12A1, SLC12A2, SLC12A2-DT, SLC12A5, SLC12A5-AS1, SLC12A6, SLC15A4, SLC16A1, SLC16A3, SLC17A7, SLC19A2, SLC19A3, SLC1A4, SLC1A5, SLC20A1, SLC20A2, SLC22A2, SLC22A23, SLC22A4,
SLC22A5, SLC22A7, SLC24A1, SLC24A3, SLC24A4, SLC25A1, SLC25A11, SLC25A13, SLC25A14, SLC25A15, SLC25A19, SLC25A20, SLC25A22, SLC25A23, SLC25A24, SLC25A25, SLC25A27, SLC25A28, SLC25A29, SLC25A3, SLC25A32, SLC25A33, SLC25A34, SLC25A35, SLC25A36,
SLC25A37, SLC25A39, SLC25A4, SLC25A40, SLC25A42, SLC25A45, SLC25A46, SLC25A51, SLC25A53, SLC25A6, SLC26A11, SLC26A6, SLC27A1, SLC27A4, SLC28A2-AS1, SLC29A1, SLC29A2, SLC2A1, SLC2A10, SLC2A3, SLC2A4, SLC2A9-AS1, SLC30A1, SLC30A4, SLC30A5,
SLC30A6, SLC30A6-DT, SLC30A7, SLC31A2, SLC33A1, SLC33A2, SLC34A1, SLC35A1, SLC35A3, SLC35A4, SLC35A5, SLC35B1, SLC35B2, SLC35B3, SLC35B4, SLC35C1, SLC35D1, SLC35D4, SLC35E1, SLC35E2B, SLC35F2, SLC35F5, SLC35G6, SLC36A1, SLC36A4,
SLC37A2, SLC37A3, SLC37A4, SLC38A1, SLC38A12, SLC38A2, SLC38A2-AS1, SLC38A4-AS1, SLC38A6, SLC38A7, SLC38A9, SLC39A1, SLC39A10, SLC39A13, SLC39A3, SLC39A6, SLC39A7, SLC39A8, SLC39A9, SLC3A2, SLC41A1, SLC41A2, SLC41A3, SLC41A3-AS1, SLC43A1,
SLC44A1, SLC44A2, SLC45A4, SLC47A1, SLC47A2, SLC48A1, SLC49A4, SLC4A1AP, SLC4A2, SLC4A7, SLC4A8, SLC4A8-AS1, SLC50A1, SLC52A3, SLC5A11, SLC5A3, SLC60A2, SLC60A2-DT, SLC61A1, SLC66A2, SLC66A3, SLC68A1, SLC6A12, SLC6A12-AS1, SLC6A13,
SLC6A6, SLC6A8, SLC6A9, SLC71A2, SLC7A11, SLC7A5P1, SLC7A6, SLC7A7, SLC7A8, SLC9A1, SLC9A5, SLC9A6, SLC9B1, SLC9D1, SLCO2B1, SLEAR, SLF1, SLF2, SLFN12, SLFN12L, SLITRK6, SLMAP, SLTM, SLU7, SLURP1,
SLX4IP, SLX9, SMAD2, SMAD3, SMAD3-AS1, SMAD6, SMAGP, SMAP1, SMAP2, SMARCA5, SMARCAL1, SMARCC1, SMARCD1, SMARCD2, SMASR, SMC1A, SMC1B, SMC3, SMC4, SMC5, SMCO4, SMDT1, SMG1, SMG1P1, SMG1P3,
SMG5, SMG6, SMG7, SMG7-AS1, SMG8, SMG9, SMIM10L2B, SMIM12, SMIM14, SMIM14-DT, SMIM15, SMIM19, SMIM20, SMIM31, SMIM7, SMKR1, SMNDC1, SMPD1, SMPD2, SMPD3, SMPD4, SMPDL3B, SMTN, SMU1, SMUG1,
SMURF1, SMYD2, SMYD4, SNAI1, SNAP23, SNAP29, SNAP47, SNAPC2, SNAPC3, SNAPC4, SNAPC5, SNCAIP-AS3, SNCG, SND1, SNED1, SNHG10, SNHG11, SNHG12, SNHG15, SNHG16, SNHG17, SNHG19, SNHG20, SNHG21, SNHG26,
SNHG29, SNHG3, SNHG31, SNHG32, SNHG33, SNHG5, SNHG7, SNHG8, SNIP1, SNN, SNORA11B, SNORA13, SNORA16A, SNORA21, SNORA24, SNORA26, SNORA48, SNORA48B, SNORA78, SNORC, SNORD101, SNORD12C, SNORD15A, SNORD19, SNORD2,
SNORD43, SNORD48, SNORD54, SNORD55, SNORD58B, SNORD59A, SNORD60, SNORD95, SNRNP200, SNRNP27, SNRNP35, SNRPA, SNRPA1, SNRPA1-DT, SNRPB, SNRPB2, SNRPC, SNRPD2, SNRPD3, SNRPE, SNRPF, SNRPF-DT, SNTA1, SNUPN, SNX1,
SNX10, SNX10-AS1, SNX12, SNX14, SNX16, SNX17, SNX18, SNX19, SNX24, SNX25, SNX27, SNX29, SNX3, SNX30, SNX30-DT, SNX31, SNX33, SNX4, SNX5, SNX8, SNX9, SOAT1, SOBP, SOCS1, SOCS2,
SOCS2-AS1, SOCS3, SOCS3-DT, SOCS4, SOCS5, SOCS6, SOCS7, SOD2, SON, SORBS1, SORBS3, SORD, SORT1, SOS1, SOS2, SOWAHC, SOX12, SOX13, SOX17, SOX2, SOX2-OT, SOX5, SOX6, SP1, SP2,
SP3, SP4, SPA17, SPACA6, SPACA9, SPAG1, SPAG16, SPAG17, SPAG4, SPAG7, SPAG8, SPAG9, SPARC, SPAST, SPATA1, SPATA17, SPATA20, SPATA24, SPATA33, SPATA4, SPATA6, SPATA7, SPATC1L, SPATS2, SPC24,
SPC25, SPCS1, SPDL1, SPDYA, SPECC1, SPECC1-DT, SPECC1L, SPEF1, SPEF2, SPEN, SPG11, SPG21, SPHK1, SPHK2, SPICE1, SPIDR, SPIN1, SPIN3, SPINK8, SPINT2, SPIRE2, SPMAP2, SPMAP2L, SPNS1, SPNS2,
SPOCD1, SPON2, SPOP, SPOPL, SPPL2A, SPPL2B, SPR, SPRED1, SPRED2, SPRING1, SPRTN, SPRY1, SPRY2, SPRY4, SPRYD3, SPRYD4, SPRYD7, SPTAN1, SPTB, SPTBN1, SPTBN4, SPTLC2, SPTLC3, SPTSSB, SPTY2D1,
SQLE, SQLE-DT, SQOR, SQSTM1, SRA1, SRCAP, SRCAP-AS1, SRCIN1, SREBF1, SREBF2, SREK1, SREK1IP1, SRF, SRFBP1, SRGAP1, SRGAP2, SRGAP3, SRI, SRP14-DT, SRP19, SRP68, SRP72, SRP72P2, SRP9, SRPK1,
SRPK2, SRPRA, SRRM1, SRRM2, SRRM2-AS1, SRRM3, SRRM5, SRRT, SRSF1, SRSF10, SRSF11, SRSF12, SRSF2, SRSF3, SRSF4, SRSF5, SRSF7, SRSF9, SRXN1, SS18, SS18L1, SS18L2, SSBP1, SSBP2, SSBP3,
SSBP4, SSH2, SSH3, SSPN-AS1, SSR1, SSR1P2, SSR2, SSR3, SSR4, SSR4P1, SSRP1, SSTR2, SSTR5, SSTR5-AS1, SSX2IP, ST13, ST20, ST20-MTHFS, ST3GAL1, ST3GAL2, ST3GAL3, ST3GAL4, ST6GALNAC2, ST7L, STAG1-DT,
STAG2, STAM, STAM2, STAMBP, STAP2, STARD10, STARD3NL, STARD4, STAT1, STAT2, STAT3, STAT5A, STAT6, STAU1, STAU2, STAU2-AS1, STEEP1, STIL, STIM1, STIM2, STIM2-AS1, STING1, STIP1, STK10, STK11IP,
STK17A, STK25, STK3, STK32C, STK35, STK36, STK38, STK38L, STK4, STK4-DT, STK40, STKLD1, STMN1, STMN3, STN1, STOM, STOML1, STOML2, STPG1, STRA6, STRADA, STRADB, STRIP1, STRIP2, STRN,
STRN3, STRN4, STT3A, STT3A-AS1, STT3B, STUB1, STUB1-DT, STX10, STX11, STX12, STX16, STX16-NPEPL1, STX17, STX18, STX18-AS1, STX19, STX2, STX3, STX6, STXBP1, STXBP3, STXBP4, STXBP5-AS1, STXBP5L, STYX,
STYXL1, SUB1, SUCO, SUDS3, SUFU, SUGP1, SUGT1, SUGT1-DT, SUGT1P1, SUGT1P3, SULT2B1, SUN1, SUN2, SUN3, SUPT20H, SUPT3H, SUPT4H1, SUPT5H, SUPT7L, SUPV3L1, SURF4, SUSD2, SUSD6, SUV39H1, SUZ12,
SVBP, SVIL, SVIP, SVOPL, SWAP70, SWSAP1, SWT1, SYAP1, SYBU, SYCE2, SYCE3, SYDE2, SYF2, SYMPK, SYN1, SYNC, SYNCRIP, SYNE1, SYNE2, SYNE3, SYNGAP1, SYNGR2, SYNJ2, SYNPO2L, SYNRG,
SYP, SYPL1, SYS1, SYS1-DBNDD2, SYT1, SYT12, SYT14, SYT17, SYT5, SYT7, SYT8, SYTL1, SYTL2, SYTL5, SYVN1, SZRD1, TAB2, TAB3, TACC1, TACC2, TACC3, TACR1-AS1, TADA1, TADA2A, TADA2B,
TADA3, TAF1, TAF10, TAF13, TAF13P2, TAF15, TAF1D, TAF3, TAF4, TAF4B, TAF5L, TAF6, TAF6L, TAF8, TAF9, TAFA2, TAGAP-AS1, TAGLN, TAGLN2, TAMALIN, TAMM41, TANC1, TANGO2, TANK, TAOK1,
TAOK3, TAP2, TAPBP, TAPT1, TARBP2, TARDBP, TARS1, TARS2, TAS1R1, TASP1, TAT-AS1, TATDN3, TAX1BP1-AS1, TBC1D10A, TBC1D10B, TBC1D12, TBC1D13, TBC1D14, TBC1D15, TBC1D16, TBC1D17, TBC1D19, TBC1D2, TBC1D23, TBC1D25,
TBC1D32, TBC1D4, TBC1D5, TBC1D8, TBC1D9, TBCB, TBCC, TBCCD1, TBCD, TBKBP1, TBL1X, TBL1XR1, TBL2, TBL3, TBPL1, TBX18, TBX3, TBX6, TBXA2R, TBXAS1, TC2N, TCAF1, TCAIM, TCAM1P, TCAP,
TCEA1, TCEA2, TCEAL9, TCEANC, TCEANC2, TCERG1, TCF12, TCF25, TCF3, TCF7, TCF7L1, TCF7L2, TCHHL1, TCHP, TCN2, TCOF1, TCP11L2, TCTA, TCTN1, TCTN2, TCTN3, TDG, TDP1, TDP2, TDRD3,
TDRD5, TDRD7, TDRKH, TDRKH-AS1, TDRP, TEAD1, TEAD2, TEAD3, TEAD4, TEC, TECPR2, TECR, TEDC1, TEF, TEFM, TEK, TEKT1, TEKT2, TEKT3, Telomerase-vert, TEN1, TEN1-CDK3, TENM3, TENT2, TENT4A,
TENT5C, TENT5C-DT, TEP1, TEPSIN, TERC, TERF2, TESK1, TESMIN, TEX12, TEX2, TEX22, TEX261, TEX264, TEX38, TEX41, TEX9, TFAM, TFAP2A, TFAP2B, TFAP2C, TFAP4, TFB1M, TFE3, TFEB, TFF1,
TFF3, TFG, TFPT, TFRC, TGDS, TGFB1, TGFB3, TGFBI, TGFBR3, TGFBRAP1, TGIF1, TGIF2, TGILR, TGM1, TGOLN2, TGS1, TH, THADA, THAP1, THAP10, THAP12, THAP2, THAP3, THAP4, THAP5,
THAP6, THAP7, THAP7-AS1, THAP8, THAP9-AS1, THBS3, THBS3-AS1, THEM6, THG1L, THNSL1, THNSL2, THOC1, THOC3, THOC5, THOC6, THOP1, THPO, THRAP3, THSD4, THSD7A, THTPA, THUMPD1, THUMPD3, THUMPD3-AS1, THYN1,
TIAF1, TICAM1, TICRR, TIGAR, TIGD1, TIGD4, TIGD5, TIGD6, TIMCC, TIMM10, TIMM17B, TIMM21, TIMM22, TIMM29, TIMM44, TIMM8B, TIMM9, TIMMDC1, TINAG, TINAGL1, TINF2, TIPARP, TIPIN, TIPRL, TJP1,
TJP2, TJP3, TK2, TKT, TLCD1, TLCD3A, TLCD3B, TLCD5, TLE1, TLE1-DT, TLE3, TLE4, TLE5, TLE6, TLN1, TLN2, TLNRD1, TLR1, TLR5, TLR6, TM2D3, TM4SF1, TM4SF1-AS1, TM4SF19-AS1, TM4SF4,
TM7SF3, TM9SF2, TM9SF3, TMA16, TMBIM1, TMBIM4, TMBIM6, TMC1, TMC6, TMC7, TMC8, TMCC1, TMCC1-DT, TMCC3, TMCO1, TMED1, TMED10, TMED2, TMED3, TMED5, TMED7, TMED7-TICAM2, TMED8, TMEM100, TMEM102,
TMEM105, TMEM106B, TMEM107, TMEM109, TMEM109-DT, TMEM11, TMEM11-DT, TMEM115, TMEM116, TMEM120B, TMEM121, TMEM125, TMEM126A, TMEM127, TMEM129, TMEM131L, TMEM132A, TMEM134, TMEM135, TMEM139, TMEM141, TMEM144, TMEM147, TMEM147-AS1, TMEM14A,
TMEM14C, TMEM150A, TMEM156, TMEM160, TMEM161A, TMEM161B, TMEM161B-DT, TMEM165, TMEM167B, TMEM167B-DT, TMEM170A, TMEM179, TMEM18, TMEM181, TMEM183A, TMEM184A, TMEM186, TMEM191A, TMEM191B, TMEM191C, TMEM198, TMEM198B, TMEM200B, TMEM201, TMEM205,
TMEM208, TMEM209, TMEM210, TMEM214, TMEM219, TMEM222, TMEM223, TMEM230, TMEM231, TMEM232, TMEM234, TMEM238L, TMEM242, TMEM245, TMEM248, TMEM252, TMEM252-DT, TMEM253, TMEM254, TMEM256, TMEM259, TMEM26, TMEM260, TMEM263, TMEM263-DT,
TMEM30A-DT, TMEM33, TMEM38A, TMEM39A, TMEM39B, TMEM40, TMEM41A, TMEM41B, TMEM43, TMEM44, TMEM45A, TMEM50B, TMEM51, TMEM51-AS1, TMEM53, TMEM54, TMEM59, TMEM60, TMEM62, TMEM63C, TMEM67, TMEM68, TMEM69, TMEM70, TMEM79,
TMEM87B, TMEM9, TMEM91, TMEM94, TMF1, TMOD1, TMOD3, TMPPE, TMPRSS11F, TMPRSS13, TMPRSS3, TMPRSS4, TMPRSS7, TMSB10, TMT1A, TMT1B, TMTC2, TMTC3, TMTC4, TMX2, TMX2-CTNND1, TMX3, TMX4, TNFAIP1, TNFAIP2,
TNFAIP3, TNFRSF10A-DT, TNFRSF10B, TNFRSF12A, TNFRSF19, TNFRSF21, TNFRSF9, TNFSF15, TNIP1, TNIP2, TNKS2, TNKS2-DT, TNNC1, TNNT1, TNPO1, TNPO3, TNRC18, TNRC6A, TNRC6B, TNRC6C, TNS1, TNS2, TNS2-AS1, TNS3, TNXB,
TOB1, TOB1-AS1, TOB2, TOE1, TOGARAM1, TOGARAM2, TOLLIP, TOM1L2, TOMM20, TOMM22, TOMM40, TOMM40L, TOMM5, TOMM7, TOP2A, TOP2B, TOP3B, TOP6BL, TOR1A, TOR1AIP1, TOR1B, TOR2A, TOR3A, TOX, TOX-DT,
TOX4, TP53, TP53BP1, TP53BP2, TP53I11, TP53TG5, TPBG, TPD52, TPGS1, TPI1P2, TPK1, TPM1, TPM2, TPM3, TPM4, TPPP3, TPR, TPRA1, TPRG1, TPRG1L, TPRKB, TPST2, TPT1, TPX2, TRA2A,
TRA2B, TRABD, TRADD, TRAF2, TRAF3IP2-AS1, TRAF3IP3, TRAF4, TRAF7, TRAFD1, TRAK1, TRAK2, TRAM1, TRAM2, TRAM2-AS1, TRAPPC1, TRAPPC10, TRAPPC12, TRAPPC14, TRAPPC2, TRAPPC2B, TRAPPC2L, TRAPPC3, TRAPPC4, TRAPPC6B, TRAPPC9,
TRBV20OR9-2, TRBV30, TRDMT1, TRERF1, TREX1, TRGV9, TRIAP1, TRIB1, TRIM11, TRIM15, TRIM16, TRIM2, TRIM24, TRIM25, TRIM27, TRIM28, TRIM29, TRIM3, TRIM35, TRIM36, TRIM37, TRIM40, TRIM41, TRIM45, TRIM46,
TRIM47, TRIM5, TRIM52, TRIM54, TRIM58, TRIM62, TRIM65, TRIM66, TRIM69, TRIM8, TRIM9, TRIO, TRIOBP, TRIP10, TRIP12, TRIP13, TRIP4, TRIQK, TRIR, TRIT1, TRMT1, TRMT11, TRMT112, TRMT13, TRMT1L,
TRMT2A, TRMT44, TRMT5, TRMT6, TRMT61A, TRMT61B, TRMT9B, TRNAU1AP, TRNP1, TROAP, TRPC1, TRPC4AP, TRPM4, TRPM7, TRUB2, TSC1, TSC2, TSC22D1, TSC22D2, TSC22D4, TSEN2, TSEN54, TSFM, TSG101, TSGA10,
TSKU, TSKU-AS1, TSLIG3B, TSLIG3C, TSN, TSNAX, TSNAX-DISC1, TSNAX-DT, TSNAXIP1, TSPAN1, TSPAN10, TSPAN12, TSPAN14, TSPAN3, TSPAN4, TSPAN6, TSPAN9, TSPOAP1-AS1, TSPYL1, TSPYL4, TSR1, TSR3, TSSC4, TSSK6, TST,
TSTD2, TTBK1, TTBK2, TTC1, TTC17, TTC19, TTC21A, TTC21B, TTC23, TTC23L, TTC23L-AS1, TTC28, TTC28-AS1, TTC3, TTC32, TTC33, TTC39A, TTC39A-AS1, TTC39B, TTC4, TTC41P, TTC5, TTC6, TTC7A, TTC7B-AS1,
TTC8, TTC9C, TTF1, TTF2, TTI1, TTI2, TTK, TTL, TTLL1, TTLL11, TTLL12, TTLL13, TTLL4, TTLL5, TTLL7, TTLL9, TTYH1, TTYH2, TUB, TUBA1A, TUBA1B, TUBA1C, TUBA4A, TUBB, TUBB2A,
TUBB4B, TUBB8, TUBB8P7, TUBE1, TUBGCP2, TUBGCP5, TUBGCP6, TUFM, TUFT1, TULP3, TULP4, TUSC1, TUSC3, TUT1, TUT4, TUT7, TVP23B, TWF1, TWNK, TXK, TXN, TXN2, TXNDC11, TXNDC15, TXNDC17,
TXNDC9, TXNL1, TXNL4B, TXNRD1, TXNRD2, TYK2, TYMS, TYSND1, TYW1, TYW1B, TYW2, TYW3, TYW5, TZMP1, U2AF1L4, U2AF2, U2SURP, U2SURP-AS1, U47924.2, UAP1, UAP1L1, UBA1, UBA52, UBA6, UBA6-DT,
UBAC1, UBALD1, UBALD2, UBAP2L, UBASH3B, UBB, UBC, UBE2A, UBE2B, UBE2C, UBE2D1, UBE2D2, UBE2D3, UBE2E1, UBE2E2, UBE2E2-DT, UBE2F, UBE2F-SCLY, UBE2I, UBE2J1, UBE2K, UBE2L5, UBE2L6, UBE2M, UBE2N,
UBE2O, UBE2Q1, UBE2Q2, UBE2R2, UBE2V1, UBE2V2, UBE3A, UBE3C, UBE4A, UBE4B, UBFD1, UBIAD1, UBL3, UBL4A, UBL7, UBL7-DT, UBN2, UBOX5, UBP1, UBQLN1, UBQLN2, UBQLN4, UBR2, UBR3, UBR4,
UBTD1, UBTF, UBXN11, UBXN2A, UBXN2B, UBXN6, UCA1, UCHL1, UCHL1-DT, UCHL3, UCHL5, UCK2, UCKL1, UCP2, UEVLD, UFD1, UFL1, UFM1, UFSP1, UFSP2, UGDH, UGDH-AS1, UGGT1, UGGT2, UGP2,
UHRF2, UIMC1, ULBP1, ULBP3, ULK1, ULK2, ULK4, UMAD1, UMODL1, UNC13B, UNC13D, UNC45A, UNC5B, UNC5B-AS1, UNC79, UNG, UNK, UNKL, UNKL-AS1, UPF2, UPF3A, UPF3B, UPK1A, UPK2, UPK3B,
UPP1, UPP2, UQCC1, UQCC4, UQCC5, UQCC6, UQCR10, UQCRC2, UQCRH, UQCRHL, UQCRQ, URB1, URB2, URGCP, URI1, UROS, USF1, USF3, USP11, USP12, USP13, USP14, USP15, USP18, USP2,
USP2-AS1, USP20, USP22, USP24, USP25, USP28, USP3, USP3-AS1, USP30, USP31, USP32, USP34, USP34-DT, USP35, USP37, USP38, USP38-DT, USP39, USP4, USP40, USP42, USP43, USP45, USP47, USP48,
USP53, USP54, USP8, USP9X, USPL1, UTP11, UTP14A, UTP15, UTP18, UTP3, UTP4, UTP6, UTRN, UTS2B, UVRAG, UVSSA, UXS1, UXT-AS1, VAC14, VAMP2, VAMP3, VAMP5, VAMP7, VANGL1, VANGL2,
VAPA, VAPB, VARS1, VARS2, VASP, VAT1, VCL, VCPIP1, VCPKMT, VDAC2, VDAC3, VDR, VEPH1, VEZF1, VEZT, VGLL1, VGLL4, VIL1, VILL, VIM, VIM-AS1, VIPAS39, VIRMA, VIRMA-DT, VKORC1L1,
VLDLR-AS1, VMA12, VMAC, VMP1, VOPP1, VPS11, VPS13A, VPS13B, VPS13B-DT, VPS13C, VPS13D, VPS16, VPS18, VPS25, VPS26A, VPS26B, VPS26BP1, VPS26C, VPS28, VPS29, VPS33A, VPS35L, VPS36, VPS37A, VPS37C,
VPS37D, VPS39, VPS45, VPS4B, VPS50, VPS51, VPS52, VPS53, VPS54, VPS72, VPS9D1, VRK1, VRK2, VRK3, VSIG10, VSIG10L, VSIR, VSTM2L, VTA1, VTCN1, VTI1B, VTN, VTRNA1-2, VWA3A, VWA3B,
VWA5B1, VWA7, VXN, WAPL, WAPL-DT, WARS1, WARS2, WARS2-AS1, WAS, WASF1, WASF2, WASHC4, WASHC5, WASL, WASL-DT, WBP1, WBP2, WDCP, WDFY1, WDFY2, WDHD1, WDPCP, WDR1, WDR11, WDR11-DT,
WDR12, WDR13, WDR17, WDR19, WDR24, WDR25, WDR27, WDR31, WDR35, WDR35-DT, WDR36, WDR38, WDR41, WDR43, WDR44, WDR45B, WDR46, WDR47, WDR5, WDR53, WDR54, WDR5B, WDR5B-DT, WDR6, WDR62,
WDR70, WDR73, WDR74, WDR75, WDR77, WDR81, WDR82, WDR83, WDR83OS, WDR87, WDR89, WDR90, WDR93, WDTC1, WEE1, WEE2-AS1, WFDC13, WFDC3, WFS1, WHR1, WHRN, WIPF2, WIPI1, WIZ, WNK1,
WNK2, WNT2B, WNT7B, WNT9A, WRAP53, WRAP73, WRNIP1, WSB1, WSB2, WT1, WT1-AS, WTAP, WTIP, WWC1, WWC2, WWC2-AS2, WWOX, WWP1, WWTR1, WWTR1-AS1, XAB2, XDH, XIAP, XIRP1, XKR4,
XKR4-AS1, XKR9, XNDC1N, XPC, XPNPEP1, XPNPEP3, XPO1, XPO6, XPO7, XPOT, XPR1, XRCC3, XRN1, XTBD1, XXYLT1, XYLB, YAP1, YARS1, YBX1, YBX2, YBX3, YEATS2, YIF1A, YIF1B, YIPF2,
YIPF3, YIPF5, YJU2, YJU2B, YKT6, YLPM1, YME1L1, YOD1, YPEL1, YPEL3, YPEL3-DT, YPEL5, YTHDC1, YTHDF2, YWHAE, YWHAG, YWHAH, YWHAQ, YWHAZ, YY1, YY1AP1, Y_RNA, Z82244.2, Z93241.1, Z94721.1,
Z95114.4, Z98752.4, Z99572.1, Z99774.1, ZBBX, ZBED11, ZBED3-AS1, ZBED4, ZBED5, ZBED6, ZBED8L, ZBTB1, ZBTB10, ZBTB14, ZBTB16, ZBTB18, ZBTB2, ZBTB20, ZBTB21, ZBTB22, ZBTB24, ZBTB25, ZBTB35, ZBTB37, ZBTB38,
ZBTB39, ZBTB4, ZBTB40, ZBTB41, ZBTB42, ZBTB43, ZBTB45, ZBTB48, ZBTB5, ZBTB7A, ZBTB7B, ZC2HC1A, ZC2HC1C, ZC3H10, ZC3H11A, ZC3H12A, ZC3H15, ZC3H18, ZC3H3, ZC3H4, ZC3H6, ZC3H7A, ZC3HAV1, ZC4H2, ZCCHC14,
ZCCHC2, ZCCHC24, ZCCHC4, ZCCHC7, ZCCHC8, ZCWPW1, ZCWPW2, ZDHHC1, ZDHHC14, ZDHHC17, ZDHHC18, ZDHHC2, ZDHHC23, ZDHHC24, ZDHHC4, ZDHHC5, ZDHHC9, ZEB1, ZEB1-AS1, ZER1, ZFAND1, ZFAND2B, ZFAND3, ZFAND3-DT, ZFAND4,
ZFAND5, ZFAND6, ZFAS1, ZFC3H1, ZFHX3, ZFHX3-AS1, ZFP1, ZFP28, ZFP28-DT, ZFP30, ZFP36L1, ZFP36L2, ZFP37, ZFP57, ZFP62, ZFP64, ZFP69B, ZFP82, ZFP90, ZFP91, ZFPL1, ZFTRAF1, ZFX-AS1, ZFYVE1, ZFYVE19,
ZFYVE21, ZFYVE26, ZFYVE28, ZG16B, ZHX1, ZHX1-C8orf76, ZIC2, ZKSCAN1, ZKSCAN2, ZKSCAN2-DT, ZKSCAN5, ZMAT1, ZMAT5, ZMIZ1, ZMIZ2, ZMPSTE24, ZMYM2, ZMYM3, ZMYM5, ZMYM6, ZMYND10, ZMYND15, ZMYND8, ZNF10, ZNF101,
ZNF106, ZNF107, ZNF112, ZNF114, ZNF133, ZNF136, ZNF141, ZNF142, ZNF143, ZNF143-AS1, ZNF146, ZNF148, ZNF155, ZNF16, ZNF165, ZNF169, ZNF17, ZNF174, ZNF175, ZNF180, ZNF181, ZNF184, ZNF189, ZNF19, ZNF20,
ZNF202, ZNF205, ZNF211, ZNF212, ZNF213, ZNF213-AS1, ZNF217, ZNF219, ZNF221, ZNF223, ZNF225, ZNF225-AS1, ZNF226, ZNF227, ZNF23, ZNF230, ZNF230-DT, ZNF232, ZNF232-AS1, ZNF234, ZNF235, ZNF24, ZNF248, ZNF25, ZNF25-DT,
ZNF250, ZNF251, ZNF252P, ZNF252P-AS1, ZNF254, ZNF256, ZNF26, ZNF263, ZNF268, ZNF271P, ZNF274, ZNF276, ZNF277, ZNF280C, ZNF280D, ZNF282, ZNF283, ZNF284, ZNF286A, ZNF286B, ZNF287, ZNF292, ZNF3, ZNF300, ZNF316,
ZNF317, ZNF318, ZNF32, ZNF324, ZNF324B, ZNF326, ZNF329, ZNF331, ZNF333, ZNF337, ZNF337-AS1, ZNF33A, ZNF341, ZNF341-AS1, ZNF343, ZNF345, ZNF346, ZNF35, ZNF350, ZNF354A, ZNF354B, ZNF358, ZNF367, ZNF37A, ZNF37BP,
ZNF383, ZNF384, ZNF385A, ZNF391, ZNF395, ZNF396, ZNF397, ZNF398, ZNF407, ZNF407-AS1, ZNF408, ZNF41, ZNF410, ZNF414, ZNF416, ZNF417, ZNF419, ZNF420, ZNF423, ZNF425, ZNF426, ZNF426-DT, ZNF428, ZNF432, ZNF433,
ZNF433-AS1, ZNF438, ZNF44, ZNF440, ZNF442, ZNF443, ZNF444, ZNF446, ZNF449, ZNF45, ZNF451, ZNF460, ZNF460-AS1, ZNF461, ZNF473, ZNF473-AS1, ZNF474, ZNF475, ZNF48, ZNF480, ZNF484, ZNF485, ZNF487, ZNF490, ZNF493,
ZNF496, ZNF497, ZNF500, ZNF503, ZNF503-AS2, ZNF511, ZNF511-PRAP1, ZNF512B, ZNF513, ZNF517, ZNF518A, ZNF519, ZNF524, ZNF530, ZNF540, ZNF542P, ZNF546, ZNF547, ZNF548, ZNF549, ZNF550, ZNF551, ZNF552, ZNF554, ZNF555,
ZNF558, ZNF561, ZNF562, ZNF565, ZNF566, ZNF566-AS1, ZNF567, ZNF569, ZNF56P, ZNF570, ZNF571, ZNF575, ZNF576, ZNF577, ZNF579, ZNF580, ZNF581, ZNF584, ZNF585A, ZNF585B, ZNF586, ZNF587B, ZNF589, ZNF594, ZNF594-DT,
ZNF605, ZNF608, ZNF609, ZNF613, ZNF614, ZNF615, ZNF624, ZNF625, ZNF627, ZNF628, ZNF629, ZNF639, ZNF641, ZNF644, ZNF646, ZNF649, ZNF649-AS1, ZNF652, ZNF652-AS1, ZNF654, ZNF655, ZNF664, ZNF667, ZNF667-AS1, ZNF668,
ZNF669, ZNF672, ZNF674, ZNF674-AS1, ZNF677, ZNF687, ZNF687-AS1, ZNF689, ZNF691, ZNF691-DT, ZNF692, ZNF692-DT, ZNF696, ZNF697, ZNF699, ZNF7, ZNF700, ZNF701, ZNF703, ZNF704, ZNF706, ZNF709, ZNF710, ZNF718, ZNF721,
ZNF726, ZNF740, ZNF749, ZNF750, ZNF75D, ZNF76, ZNF766, ZNF767P, ZNF768, ZNF77, ZNF774, ZNF775, ZNF775-AS1, ZNF776, ZNF780A, ZNF786, ZNF787, ZNF789, ZNF790, ZNF791, ZNF793, ZNF793-AS1, ZNF799, ZNF8, ZNF8-DT,
ZNF8-ERVK3-1, ZNF805, ZNF808, ZNF81, ZNF816, ZNF816-ZNF321P, ZNF821, ZNF823, ZNF83, ZNF837, ZNF839, ZNF84, ZNF84-DT, ZNF841, ZNF843, ZNF850, ZNF850-DT, ZNF860, ZNF862, ZNF875, ZNF879, ZNF891, ZNF892, ZNFX1, ZNG1A,
ZNG1B, ZNHIT2, ZNHIT3, ZNHIT6, ZNRD2, ZNRF1, ZNRF3, ZSCAN1, ZSCAN16-AS1, ZSCAN18, ZSCAN20, ZSCAN22, ZSCAN30, ZSCAN31, ZSCAN32, ZSCAN9, ZSWIM1, ZSWIM2, ZSWIM3, ZSWIM4, ZSWIM6, ZSWIM7, ZSWIM8, ZSWIM9, ZW10,
ZWILCH, ZXDC, ZYG11A, ZYX, ZZZ3
